Organism: Homo sapiens
Source: miEAA, NPInter mature

microRNAs (9):
- hsa-miR-1260a
- hsa-miR-1260b
- hsa-miR-1286
- hsa-miR-1909-3p
- hsa-miR-361-3p
- hsa-miR-382-3p
- hsa-miR-4322
- hsa-miR-483-3p
- hsa-miR-644a

microRNA set: KCNE1
